nuclear receptor coactivator activity (GO:0030374)
Rattus norvegicus, miEAA, GO Annotations indirect mature

microRNAs (3):
- rno-miR-208b-3p
- rno-miR-27a-5p
- rno-miR-378a-3p
